Gene list: TPRG1-AS1
Species: Homo sapiens
Database: Enrichr library lncHUB lncRNA Co-Expression
Set type: genes whose expression correlates most with the named gene across public RNA-seq samples
Resource: https://amp.pharm.mssm.edu/lnchub/

Genes (100):
A1CF, AADAC, ABCA6, ABCB11, ABCB4, ABCC6, ABCG8, ACOX2, ACSM5, ADH1A, ADH1B, ADH4, ADH6, AGMO, AKR1C4, ALDH1L1, ANG, ANGPTL3, AOX1, APCS, APOA5, APOB, APOC4, APOH, AQP9,
ASGR1, C4BPB, C6, C8A, C8B, CA5A, CCL16, CDO1, CFHR2, CFHR5, CPB2, CPN2, CYP2C8, CYP2C9, CYP2E1, CYP3A4, CYP3A43, CYP4F2, CYP8B1, DCXR, F11, F12, F13B, FMO3, FMO4,
FMO5, GCKR, HAO1, HGD, HJV, HLF, HPD, HPR, HSD11B1, HSD17B6, IL27, INHBC, ITIH1, ITIH4, KLKB1, LECT2, MASP2, MAT1A, MLXIPL, MTHFD1, MTTP, NADK2, NAGS, NR1I3, NUGGC,
OTC, PAH, PECR, PIPOX, PLG, PON1, PROC, RBP4, RGN, RGSL1, RTP3, SERPINA10, SERPINC1, SERPIND1, SLC13A5, SLC17A2, SLC27A5, SLC2A2, SLC30A10, SLCO1B1, SLCO1B3, TFR2, TTPA, UGT2B10, UPB1
